Organism: Rattus norvegicus
Source: Rat Genome Database disease ontology annotations
Evidence codes: ISO sequence orthology

Genes annotated directly (2):
- Dysf (dysferlin): ISO from CTD PMID:15535137
- Ano5 (anoctamin 5): ISO from ClinVar PMID:17576681; ISO from ClinVar PMID:18414213

Further genes annotated to more specific terms (3):
Pip5k1c, Tnni3, Lama4

Disease: Miyoshi muscular dystrophy
A distal myopathy that is characterized by autosomal recessive inheritance of distal muscle weakness in the upper and lower limbs that spares the intrinsic muscles of the hands and has onset in young adulthood.
Identifier: DOID:0070198
Synonyms: distal muscular dystrophy, late onset, autosomal recessive; Miyoshi distal myopathy; Miyoshi myopathy
Parent terms: is a distal myopathy; is a muscular atrophy
Child terms with annotated genes: Miyoshi muscular dystrophy 1 (2); Miyoshi muscular dystrophy 3 (3)
